# PCI-30

Organism: Homo sapiens
Source: Harmonizome dataset Sanger Dependency Map Cancer Cell Line Proteomics
Set type: cell line
Association: gene-cell line associations by differential expression of genes across cell lines
Measurement: protein expression by mass spectrometry

cell line derived from -666 (Catalogue of Somatic Mutations In Cancer)

Higher abundance (99):
CALCOCO2 PRPSAP1 DCP1A CHORDC1 LAMTOR1 FADD USP14 IVNS1ABP DDX55 BRK1 MXRA7 ECHDC1 SH3PXD2B EXOC7 NFXL1 TYMS WBP2 LGALS8 DHX29 PARD3 FLNC ACTG1P22 CTTN TRIM65 FTL
YES1 FRA1D SUDS3 PPFIA1 PYM1 NUDT16 LOC646034 RIC8A CUL2 ACTR1B STRIP1 RBBP5 POC1B PRKRIP1 GRB2 POLA1 USP13 EIF5B UNK NEK7 AP1S1 COL1A2 ZW10 MKRN2 BEX4
CCDC134 NMRAL1 NT5DC2 PSMD2 TGM3 MAGEA4 STARD7 LMAN2L KPNA4 TXNDC9 NELFB TSEN54 SDAD1 PCSK6 RACGAP1 TNIK INTS7 ACOX1 MED24 FTH1 NXF1 RND3 SULT1A1 AHSG NSRP1
PALM2AKAP2 SFI1 MAP2K2 NT5C CCNY CNNM3 EIF4G2 BAK1 SUMO2 UBE2O MTMR1 PAPSS2 POLR3K MAP7D3 HELLS LOC105375686 IQSEC1 JMJD6 AIDA PPP2CB ZNF566 LRRC1 GGA3 SAP30BP

Lower abundance (99):
- RBM4 (RNA binding motif protein 4)
- MRPL37 (mitochondrial ribosomal protein L37)
- RNPC3 (RNA binding region (RNP1, RRM) containing 3)
- KNG1 (kininogen 1)
- GPR179 (G protein-coupled receptor 179)
- HNRNPUL1 (heterogeneous nuclear ribonucleoprotein U like 1)
- RPL37A (ribosomal protein L37a)
- CTNNBL1 (catenin beta like 1)
- LOC105373961
- MRPL14 (mitochondrial ribosomal protein L14)
- NDUFC2 (NADH:ubiquinone oxidoreductase subunit C2)
- CENPE (centromere protein E)
- MTO1 (mitochondrial tRNA translation optimization 1)
- MRPL12 (mitochondrial ribosomal protein L12)
- PKN1 (protein kinase N1)
- NOC2L (NOC2 like nucleolar associated transcriptional repressor)
- RPA1 (replication protein A1)
- CDCA5 (cell division cycle associated 5)
- MRPL45 (mitochondrial ribosomal protein L45)
- NLN (neurolysin)
- YTHDF1 (YTH N6-methyladenosine RNA binding protein F1)
- HEATR3 (HEAT repeat containing 3)
- MAOA (monoamine oxidase A)
- NIFK (nucleolar protein interacting with the FHA domain of MKI67)
- ZNF24 (zinc finger protein 24)
- TATDN1 (TatD DNase domain containing 1)
- PHC3 (polyhomeotic homolog 3)
- CDKAL1 (CDKAL1 threonylcarbamoyladenosine tRNA methylthiotransferase)
- HNRNPUL2 (heterogeneous nuclear ribonucleoprotein U like 2)
- TMEM205 (transmembrane protein 205)
- SNX18 (sorting nexin 18)
- MRPL44 (mitochondrial ribosomal protein L44)
- ACOT13 (acyl-CoA thioesterase 13)
- UBTD1 (ubiquitin domain containing 1)
- MEAF6 (MYST/Esa1 associated factor 6)
- BCL7A (BAF chromatin remodeling complex subunit BCL7A)
- DNASE1L1 (deoxyribonuclease 1 like 1)
- DPF2 (double PHD fingers 2)
- POGLUT1 (protein O-glucosyltransferase 1)
- CREB1 (cAMP responsive element binding protein 1)
- CD58 (CD58 molecule)
- MRPL54 (mitochondrial ribosomal protein L54)
- AGK (acylglycerol kinase)
- NIT2 (nitrilase family member 2)
- DENND4C (DENN domain containing 4C)
- CGNL1 (cingulin like 1)
- DDX56 (DEAD-box helicase 56)
- TCF20 (transcription factor 20)
- IFT27 (intraflagellar transport 27)
- HDAC2 (histone deacetylase 2)
- COL6A2 (collagen type VI alpha 2 chain)
- NDUFAF2 (NADH:ubiquinone oxidoreductase complex assembly factor 2)
- RBM39 (RNA binding motif protein 39)
- MACROD1 (mono-ADP ribosylhydrolase 1)
- LRRC57 (leucine rich repeat containing 57)
- RWDD4 (RWD domain containing 4)
- CARM1 (coactivator associated arginine methyltransferase 1)
- NLE1 (notchless homolog 1)
- DTNA (dystrobrevin alpha)
- MRPL57 (mitochondrial ribosomal protein L57)
- MGAT1 (alpha-1,3-mannosyl-glycoprotein 2-beta-N-acetylglucosaminyltransferase)
- MICALL1 (MICAL like 1)
- SMARCD2 (SWI/SNF related BAF chromatin remodeling complex subunit D2)
- CTU2 (cytosolic thiouridylase subunit 2)
- TYK2 (tyrosine kinase 2)
- PSPC1 (paraspeckle component 1)
- CUL3 (cullin 3)
- HMGN1 (high mobility group nucleosome binding domain 1)
- RBM26 (RNA binding motif protein 26)
- DHX38 (DEAH-box helicase 38)
- PTRH2 (peptidyl-tRNA hydrolase 2)
- MTHFD2 (methylenetetrahydrofolate dehydrogenase (NADP+ dependent) 2, methenyltetrahydrofolate cyclohydrolase)
- BZW2 (basic leucine zipper and W2 domains 2)
- OGDH (oxoglutarate dehydrogenase)
- MRPL33 (mitochondrial ribosomal protein L33)
- GCDH (glutaryl-CoA dehydrogenase)
- MRPL53 (mitochondrial ribosomal protein L53)
- PPP2R5D (protein phosphatase 2 regulatory subunit B'delta)
- IL13RA1 (interleukin 13 receptor subunit alpha 1)
- METTL3 (methyltransferase 3, N6-adenosine-methyltransferase complex catalytic subunit)
- INTS4 (integrator complex subunit 4)
- NUP54 (nucleoporin 54)
- NPM1 (nucleophosmin 1)
- IL17F (interleukin 17F)
- MRPS9 (mitochondrial ribosomal protein S9)
- AHDC1 (AT-hook DNA binding motif containing 1)
- NDUFAF7 (NADH:ubiquinone oxidoreductase complex assembly factor 7)
- UBE2G2 (ubiquitin conjugating enzyme E2 G2)
- SUN5 (Sad1 and UNC84 domain containing 5)
- SNX33 (sorting nexin 33)
- MAPRE2 (microtubule associated protein RP/EB family member 2)
- HIGD2A (HIG1 hypoxia inducible domain family member 2A)
- MRPL34 (mitochondrial ribosomal protein L34)
- KIFBP (kinesin family binding protein)
- GAN (gigaxonin)
- CDK9 (cyclin dependent kinase 9)
- CD320 (CD320 molecule)
- TBL2 (transducin beta like 2)
- TUFT1 (tuftelin 1)

Link: https://cellmodelpassports.sanger.ac.uk/passports/SIDM00044
